SF295
Homo sapiens, Harmonizome dataset COSMIC Cell Line Gene CNV Profiles

Set type: cell line
Association: gene-cell line associations by copy number variation of gene across cell lines
Measurement: copy number variation by microarray

Low copy number (2):
- NALCN (sodium leak channel, non-selective)
- TRIM49 (tripartite motif containing 49)
